IRF1 (Homo sapiens): relations recorded in curated interaction databases

IRF1 interacts with ARID1A (IntAct/BioGRID) [PMID 35140242]; ARID1B (IntAct/BioGRID) [PMID 35140242]; ARID2 (IntAct/BioGRID) [PMID 35140242]; ATF2 (BIND) [PMID 15546613]; BCL7A (IntAct/BioGRID) [PMID 35140242]; BCL7C (IntAct/BioGRID) [PMID 35140242]; BIRC3 (BioGRID) [PMID 24464131, 29545793]; BRD7 (IntAct/BioGRID) [PMID 35140242]; CBL (BioGRID) [PMID 21740303]; CDC6 (BIND) [PMID 16109380]; CDKN1B (IntAct/BioGRID) [PMID 21988832]; CREBBP (BioGRID) [PMID 9659924]; CSNK2A1 (BIND) [PMID 15893730]; CSNK2B (BIND) [PMID 15893730]; CTDP1 (BIND) [PMID 15893730]; DDX39A (BioGRID) [PMID 32393512]; DPF1 (IntAct/BioGRID) [PMID 35140242]; DPF2 (IntAct/BioGRID) [PMID 35140242]; DR1 (BIND) [PMID 15893730]; DRAP1 (BIND) [PMID 15893730]; E2F1 (BIND) [PMID 15706352]; E2F2 (BIND) [PMID 15706352]; E2F3 (BIND) [PMID 15706352]; E2F4 (BIND) [PMID 11799067, 15525513, 15706352, 15782160]; E2F6 (IntAct/BioGRID) [PMID 35140242].
IRF1 interacts with EP300 (BioGRID/HPRD) [PMID 10438822, 14662860, 15509808, 23670564]; ERCC3 (BIND) [PMID 15893730]; FBXW7 (BioGRID) [PMID 30854564]; FLOT1 (IntAct/BioGRID) [PMID 35140242]; FOXM1 (BIND) [PMID 15654331]; GSK3B (BioGRID) [PMID 30854564]; GTF2F1 (BIND) [PMID 15893730]; H3C1 (BioGRID) [PMID 21740303]; H3C10 (BioGRID) [PMID 21740303]; H3C11 (BioGRID) [PMID 21740303]; H3C12 (BioGRID) [PMID 21740303]; H3C2 (BioGRID) [PMID 21740303]; H3C3 (BioGRID) [PMID 21740303]; H3C4 (BioGRID) [PMID 21740303]; H3C6 (BioGRID) [PMID 21740303]; H3C7 (BioGRID) [PMID 21740303]; H3C8 (BioGRID) [PMID 21740303]; HCFC1 (BioGRID) [PMID 21903422]; HMGA1 (BioGRID/HPRD) [PMID 10357819]; HSP90AA1 (BioGRID) [PMID 23729439]; HSPA1A (BioGRID) [PMID 23729439]; HSPA1B (BioGRID) [PMID 23729439]; HSPA7 (BioGRID) [PMID 23729439]; IFI27 (IntAct) [PMID 22427340]; IFNL1 (IntAct) [PMID 22058416].
IRF1 interacts with IRF2 (BioGRID) [PMID 16982896]; IRF3 (IntAct) [PMID 32878885]; IRF8 (BioGRID/HPRD) [PMID 7768900, 9742224, 11483597]; IRF9 (IntAct/BioGRID) [PMID 12799427, 20211142]; JUN (BIND) [PMID 15546613]; KAT2A (BioGRID) [PMID 10022868]; KAT2B (BioGRID/HPRD) [PMID 10022868, 23670564]; KDM5A (BIND) [PMID 15949438]; KEAP1 (BioGRID) [PMID 21903422]; L3MBTL2 (IntAct/BioGRID) [PMID 35140242]; MCM5 (BIND) [PMID 16109380]; MDM2 (BioGRID) [PMID 23134341, 24583282, 24721577, 27795392]; MED23 (BIND) [PMID 15893730]; MGA (IntAct/BioGRID) [PMID 35140242]; MYC (BIND) [PMID 15944709]; NCL (IntAct/BioGRID) [PMID 30021884]; NFE2L2 (IntAct/BioGRID) [PMID 32911434]; NFKB1 (HPRD) [PMID 8746784]; NPM1 (BioGRID) [PMID 21245151]; ORC1 (BIND) [PMID 16109380]; ORC2 (BIND) [PMID 16109380]; ORC4 (BIND) [PMID 16109380]; PBRM1 (IntAct/BioGRID) [PMID 35140242]; PHF10 (IntAct/BioGRID) [PMID 35140242]; POLR2A (BIND) [PMID 15899964].
IRF1 interacts with POLR2D (BIND) [PMID 15893730]; PRDM1 (BioGRID) [PMID 19828629]; QARS1 (BioGRID) [PMID 21988832]; RARA (BioGRID) [PMID 21245151]; RB1 (BIND) [PMID 15949438]; RBL2 (BIND) [PMID 15525513, 15949438]; RC3H1 (BioGRID) [PMID 31451648]; RELA (HPRD) [PMID 8746784]; RHOBTB1 (BIND) [PMID 15949438]; RPS27A (DIP) [PMID 17942705]; SATB2 (IntAct/BioGRID) [PMID 35140242]; SEC63 (BioGRID) [PMID 21903422]; SET (BioGRID) [PMID 23134341]; SMARCA2 (IntAct/BioGRID) [PMID 35140242]; SMARCA4 (BioGRID) [PMID 16195385]; SMARCD1 (IntAct/BioGRID) [PMID 35140242]; SMARCD2 (IntAct/BioGRID) [PMID 35140242]; SMARCD3 (IntAct/BioGRID) [PMID 35140242]; SP2 (BioGRID) [PMID 19482358]; SPI1 (BioGRID) [PMID 9593745, 11483597]; SPOP (BioGRID) [PMID 31776466, 36481790]; SS18 (IntAct/BioGRID) [PMID 35140242]; SSX2 (BioGRID) [PMID 35140242]; SSX2B (BioGRID) [PMID 35140242]; STAT1 (BioGRID/HPRD) [PMID 10764778, 16512786].
IRF1 interacts with STAT5A (BIND) [PMID 15735688]; STUB1 (BioGRID) [PMID 20947504, 23134341, 23729439, 26330542, 28362432, 30042418 and 1 more]; SUB1 (BIND) [PMID 15893730]; SUMO1 (IntAct/DIP) [PMID 17942705]; TAF1 (BIND) [PMID 15899964]; TBP (BIND) [PMID 15893730]; TRAF3 (BioGRID) [PMID 21903422]; TRAF6 (BioGRID) [PMID 29545793]; TRIM28 (BioGRID) [PMID 21245151, 23134341]; TRMT2A (BioGRID) [PMID 21903422]; UBA52 (DIP) [PMID 17942705]; UBB (DIP) [PMID 17942705]; UBC (IntAct/DIP) [PMID 17942705]; UBE3A (BioGRID) [PMID 30690483]; ULK2 (IntAct) [PMID 17353931]; XAF1 (BioGRID) [PMID 30042418, 35972291]; YBX1 (BioGRID) [PMID 21245151].